GO term: stress-induced mitochondrial fusion
Species: Sus scrofa
Database: Gene Ontology annotations
Description: Merging of two or more mitochondria within a cell to form a single compartment, as a result of a disturbance in cellular homeostasis.
Identifier: GO:1990046
Parent terms: is a mitochondrial fusion; is a cellular response to stress
Aspect: biological process
Evidence codes: IEA electronic annotation

Genes annotated directly (2):
- STOML2 (stomatin like 2): involved in, IEA
- THG1L (tRNA-histidine guanylyltransferase 1 like): involved in, IEA
